EXOC1
Homo sapiens, miEAA, NPInter mature

microRNAs (3):
hsa-miR-149-3p, hsa-miR-375-3p, hsa-miR-760
